Organism: Homo sapiens
Source: miEAA, GO Annotations indirect mature

microRNAs (59):
hsa-miR-103a-3p hsa-miR-122-3p hsa-miR-1247-3p hsa-miR-1285-5p hsa-miR-1304-3p hsa-miR-1306-5p hsa-miR-145-5p hsa-miR-188-5p hsa-miR-193a-3p hsa-miR-193b-3p hsa-miR-1976 hsa-miR-204-5p hsa-miR-210-3p hsa-miR-211-5p hsa-miR-219b-3p hsa-miR-221-3p hsa-miR-26b-5p hsa-miR-27a-3p hsa-miR-27b-3p hsa-miR-302f hsa-miR-3190-5p hsa-miR-34a-5p hsa-miR-3614-5p hsa-miR-3689d hsa-miR-377-5p
hsa-miR-3925-3p hsa-miR-3926 hsa-miR-4279 hsa-miR-455-3p hsa-miR-4642 hsa-miR-4668-3p hsa-miR-4698 hsa-miR-4714-3p hsa-miR-4722-3p hsa-miR-4740-3p hsa-miR-498-5p hsa-miR-515-5p hsa-miR-5197-5p hsa-miR-519e-5p hsa-miR-548s hsa-miR-605-5p hsa-miR-6086 hsa-miR-6134 hsa-miR-627-3p hsa-miR-629-3p hsa-miR-6499-3p hsa-miR-6500-3p hsa-miR-6516-5p hsa-miR-6727-3p hsa-miR-6747-3p
hsa-miR-6807-5p hsa-miR-6832-3p hsa-miR-6851-5p hsa-miR-6866-3p hsa-miR-6870-3p hsa-miR-6880-5p hsa-miR-766-3p hsa-miR-7847-3p hsa-miR-8063

microRNA set: cellular response to cobalt ion (GO:0071279)
